# Astrocyte, Kidney

Organism: Mus musculus
Source: CellMarker 2.0
Tissue: Kidney
Condition: normal

Marker genes (1):
- Gfap (glial fibrillary acidic protein): experiment (PMID 24586819)

Cell Ontology: CL:0000127
Papers: Generation and characterisation of Friedreich ataxia YG8R mouse fibroblast and neural stem cell models. PloS one 2014 (PMID 24586819)
